microRNA set: Leukemia-lymphoma precursor t-cell lymphoblastic
Species: Homo sapiens
Database: miEAA, MNDR precursor

microRNAs (18):
- hsa-mir-181b-1
- hsa-let-7b
- hsa-mir-125b-2
- hsa-mir-196b
- hsa-mir-100
- hsa-mir-125b-1
- hsa-mir-181c
- hsa-mir-181a-2
- hsa-mir-143
- hsa-mir-223
- hsa-mir-126
- hsa-mir-708
- hsa-mir-99a
- hsa-mir-182
- hsa-mir-146a
- hsa-mir-17
- hsa-mir-128-2
- hsa-mir-221
